# GOBP_NADPLUS_CATABOLIC_PROCESS

Organism: Homo sapiens
Source: MSigDB 2026.2.Hs, GO biological process

NAD+ catabolic process

Members (5):
NNMT, NUDT12, NUDT17, PARP14, SARM1

Exact source: GO:0019677
